Organism: Homo sapiens
Source: Harmonizome dataset TargetScan Predicted Nonconserved microRNA Targets
Set type: microRNA
Association: target gene-microRNA associations predicted using nonconserved miRNA seed sequences
Measurement: association by computational motif search

Genes (162):
DEDD2, MEFV, FOCAD, DHRS4, EBI3, LSM14A, UCP2, EMCN, FRAT2, RIMBP2, TNFRSF10D, ZNF749, MGP, ABCA4, IRX4, KCNJ15, STK40, NR1I2, STAU2, RAPGEF3, ARHGEF1, SCMH1, CIMAP1A, SESN2, MED18,
ZNF155, STX1B, BMP7, MOK, CIITA, ARID5A, PHOSPHO1, RAB36, SHANK1, ADGRA1, SLC7A8, VMO1, ASF1B, CHD5, HSPG2, CCL25, OGFOD3, PPP2R3B, ZFYVE28, FIBCD1, SELENOM, RABAC1, ODAD3, PCYT2, HIP1R,
ERN1, NUCB1, IGSF9B, STARD10, HMG20B, TSSK1B, NATD1, SSTR1, FUT1, KIF16B, FOXP4, RAD23A, INF2, HNF1A, NAV2, IL3RA, AACS, TMEM120B, CAMSAP1, KLF17, MED15, LRP3, CLEC2L, IER5L, ACOX1,
NUDT16L1, CLXN, GNB2, IFFO2, PRR5, SURF6, MMP24, ZBTB7C, MAGIX, YIPF2, CDC25B, RAVER1, WNT7B, APCDD1L, RRBP1, PPM1H, KLHL30, SEPTIN6, TMEM240, EHD1, FNBP1, FBXL19, OSBP2, NPAS4, KAZN,
CHST13, TTLL10, MTRNR2L5, RAI1, SLC6A1, OS9, STUM, JAKMIP3, TCF7, KIT, ATG14, LHX1, SLC23A2, SLC16A2, LIF, CHURC1, PRKRIP1, PPARGC1A, EMC8, NF1, TYW1B, C6orf89, RAX2, RGS6, MEOX1,
NFATC4, RPP25L, EPHA10, NKX3-1, PHF21A, ADAT3, GOSR2, LINC02908, AMOTL2, HLX, TP53TG3C, TP53TG3B, PLAC8, KATNIP, KIAA0319, RBPJL, MELTF, PLEKHM3, FHIP1A, CCNK, KNDC1, CATSPER1, MMP2, CDC42EP2, IFITM5,
NISCH, SIRT2, FKBP5, ABCC10, KLF2, CYREN, ZNF143, PXDN, OPRD1, EGR4, CDH6, ZYG11B

Gene list: hsa-miR-4745-3p
Link: http://www.targetscan.org/cgi-bin/targetscan/vert_70/targetscan.cgi?mirg=hsa-miR-4745-3p
